Cell type: Pre-oligodendrocyte, Hippocampus
Species: Mus musculus
Database: CellMarker 2.0
Cell Ontology: CL:0000128
Papers: Loss of PYCR2 Causes Neurodegeneration by Increasing Cerebral Glycine Levels via SHMT2. Neuron 2020 (PMID 32330411)
Tissue: Hippocampus
Condition: normal

Marker genes (1):
- Pdgfra (platelet derived growth factor receptor, alpha polypeptide): review (PMID 32330411)
